KCNIP2 (Homo sapiens): relations recorded in curated interaction databases

KCNIP2 interacts with ANKRD13A (IntAct/BioGRID) [PMID 26186194, 28514442, 33961781]; GOLGA7 (IntAct/BioGRID) [PMID 32296183]; HNRNPL (BioGRID) [PMID 28611215]; KCND2 (IntAct/BioGRID/HPRD) [PMID 10676964, 11287421, 14623880, 14980201, 15358149, 19361449 and 2 more]; KCND3 (BioGRID/HPRD) [PMID 12928444]; KCNE4 (BioGRID) [PMID 20498229]; KCNIP1 (IntAct/BioGRID) [PMID 15358149, 26186194, 28514442, 33961781]; KCNIP4 (IntAct/BioGRID) [PMID 17353931, 26186194, 28514442, 33961781]; REEP2 (IntAct/BioGRID) [PMID 28514442, 33961781]; S100A7 (IntAct/BioGRID) [PMID 26186194, 28514442, 33961781]; SPRED1 (IntAct) [PMID 32814053]; STK17B (IntAct/BioGRID) [PMID 26186194, 28514442, 33961781]; SYCE1L (BioGRID) [PMID 32296183]; WBP1 (IntAct/BioGRID) [PMID 26186194, 28514442, 33961781].
KCNIP2 is in a complex with KCND2 (IntAct) [PMID 11747815, 14681455].